# Sclerosis

Organism: Homo sapiens
Source: Rat Genome Database disease ontology annotations
Evidence codes: EXP inferred from experiment; IAGP association of genotype and phenotype

A pathological process consisting of hardening or fibrosis of an anatomical structure, often a vessel or a nerve.

Genes annotated directly (2):
- IL1A (interleukin 1 alpha): susceptibility, IAGP PMID:12528118
- IL1RN (interleukin 1 receptor antagonist): EXP from CTD PMID:7637259

Further genes annotated to more specific terms (10):
- FAM111B (FAM111 trypsin like peptidase B)
- COL6A1 (collagen type VI alpha 1 chain)
- PPP2R5D (protein phosphatase 2 regulatory subunit B'delta)
- WT1 (WT1 transcription factor)
- COL12A1 (collagen type XII alpha 1 chain)
- LAMB2 (laminin subunit beta 2)
- UMOD (uromodulin)
- COL6A2 (collagen type VI alpha 2 chain)
- COL6A3 (collagen type VI alpha 3 chain)
- PLCE1 (phospholipase C epsilon 1)

Identifier: DOID:9007896
Synonyms: Scleroses
Parent terms: is a Pathologic Processes
Child terms with annotated genes: Ullrich congenital muscular dystrophy (4); nephrotic syndrome type 5 (2); Hereditary Sclerosing Poikiloderma (1); Diffuse Mesangial Sclerosis (4)
